# terconazole

Organism: Homo sapiens
Source: DSigDB
Evidence: PubChem bioassay activity

Targets (7):
- AHR (aryl hydrocarbon receptor): AhR Potency (uM) 10.7234 uM
- DRD1 (dopamine receptor D1)
- GNA15 (G protein subunit alpha 15)
- HSP90AA1 (heat shock protein 90 alpha family class A member 1): AC50_uM 1.415 uM
- MLLT3 (MLLT3 super elongation complex subunit)
- PREPL (prolyl endopeptidase like)
- TAAR1 (trace amine associated receptor 1)
